GO term: tRNA demethylase activity
Species: Gallus gallus
Database: Gene Ontology annotations
Description: Catalysis of the removal of a methyl group from one or more positions within a tRNA molecule.
Identifier: GO:1990984
Parent terms: is a oxidative RNA demethylase activity; is a catalytic activity, acting on a tRNA
Aspect: molecular function
Evidence codes: IEA electronic annotation

Genes annotated directly (2):
- FTO (FTO, alpha-ketoglutarate dependent dioxygenase): enables, IEA
- ALKBH1 (alkB homolog 1, histone H2A dioxygenase): enables, IEA
